GO term: regulation of neuron projection development
Species: Canis lupus familiaris
Database: Gene Ontology annotations
Description: Any process that modulates the rate, frequency or extent of neuron projection development. Neuron projection development is the process whose specific outcome is the progression of a neuron projection over time, from its formation to the mature structure. A neuron projection is any process extending from a neural cell, such as axons or dendrites (collectively called neurites).
Identifier: GO:0010975
Parent terms: is a regulation of plasma membrane bounded cell projection organization
Regulates: regulates neuron projection development
Child terms with annotated genes: positive regulation of neuron projection development (50); negative regulation of neuron projection development (39); regulation of axonogenesis (47); regulation of dendrite development (38); regulation of dendritic spine morphogenesis (17); regulation of neuron projection regeneration (8); regulation of axon guidance (5)
Aspect: biological process
Evidence codes: IBA biological aspect of ancestor; IEA electronic annotation; ISS sequence or structural similarity

Genes annotated directly (4):
- PSEN1 (presenilin 1): involved in, IEA; ISS
- CAMK1D (calcium/calmodulin dependent protein kinase ID): involved in, IBA
- ACAP3 (ArfGAP with coiled-coil, ankyrin repeat and PH domains 3): involved in, IBA
- PTEN (phosphatase and tensin homolog): involved in, ISS

Genes annotated directly: involved in, IBA; IEA (8):
- CAMK2G (calcium/calmodulin dependent protein kinase II gamma)
- FRMD7 (FERM domain containing 7)
- GSK3A (glycogen synthase kinase 3 alpha)
- GSK3B (glycogen synthase kinase 3 beta)
- KIF26A (kinesin family member 26A)
- NDEL1 (nudE neurodevelopment protein 1 like 1)
- TBR1 (T-box brain transcription factor 1)
- ZNF365 (zinc finger protein 365)

Genes annotated directly: involved in, IEA (8):
BRSK1, CCDC88A, EFHC2, FBXO7, NTNG2, PLXNB2, SFRP1, SFRP2

Further genes annotated to more specific terms (144):
MYCBP2, ZFP91, ISLR2, CAPRIN2, CDK5, PLXNB3, KIAA0319, CDKL3, SARM1, TOX, ARHGAP44, DDR2, CSMD3, LRRC7, ACP4, APOE, FES, SRCIN1, FBXW8, MT-III, DDR1, RTN4, STMN2, SPOCK1, GDI1,
KREMEN1, RAPGEF1, DBNL, DAB2IP, PTK2B, GFI1, CUL7, NTRK3, ANKRD27, FUT9, GAK, NEDD4, PACSIN1, RTN4RL1, HECW2, EPHA4, POU4F2, RAB17, PLK5, COBL, DPYSL5, BCL11A, KCTD12, PPFIA2, PLXNC1,
SS18L1, LRRK2, MAP6, RAPGEF2, RAB29, KNDC1, CAMK1, SETX, TWF1, EFNB3, NDNF, ZNF296, CAMSAP2, PLXNB1, WNT5A, LZTS1, OBSL1, RIT2, SCARF1, SEMA3G, KIF21A, CAPRIN1, ISLR, RAP2A, RTN4RL2,
AVIL, CBFA2T2, DRAXIN, APBB1, TANC2, PRKCI, NTRK1, EPHB3, ADGRB3, A0A8I3PNN9, PLXND1, SLIT2, PLA2G3, RETREG3, MAP3K13, DIP2B, NCKIPSD, NOVA2, MAP2, NGEF, TRPV2, BMP7, CDK5R1, ALK, DSCAM,
ULK1, TWF2, CDKL5, ABL2, CUX2, MYLIP, TNN, BAG5, VIM, NLGN1, SHOX2, LZTS3, MARK2, STK24, LRRC4C, EP300, RYK, PTPRS, BDNF, CHODL, EPHA7, ARHGAP35, ULK2, TIAM2, HECW1,
RUFY3, SEMA7A, SHANK3, NEDD4L, THY1, SEMA3A, LPAR1, LRP4, WNT3A, ARHGAP33, SEMA4D, BMPR2, ATOH7, NTRK2, SEZ6, DGKG, ZFYVE27, PLXNA3, PTK7
